Organism: Homo sapiens
Source: Harmonizome dataset GlyGen Glycosylated Proteins
Set type: glycan
Association: protein-ligand (chemical) associations curated from protein association studies
Measurement: association by literature curation

Genes (8):
ACE2, IGHE, IGHG1, IGHG2, IGHG3, IGHG4, IGHM, LTF

Gene set: G89319AW
Link: https://glygen.org/glycan/G89319AW
